Organism: Drosophila melanogaster
Source: FlyBase gene groups

Members (6):
tRNA:Lys-TTT-1-1, tRNA:Lys-TTT-2-1, tRNA:Lys-TTT-2-2, tRNA:Lys-TTT-2-3, tRNA:Lys-TTT-2-4, tRNA:Lys-TTT-2-5

Gene group: Cytosolic lysine-ttt transfer rnas (TRNA-C-LYS-TTT)
Identifier: FBgg0000439
Parent terms: subgroup of Cytosolic lysine transfer rnas (TRNA-C-LYS)
